Organism: Homo sapiens
Source: Harmonizome dataset WikiPathways Pathways 2024
Set type: pathway
Association: protein-pathway associations from curated pathways
Measurement: association by literature curation

Genes (17):
- MAPK9 (mitogen-activated protein kinase 9)
- BMP1 (bone morphogenetic protein 1)
- GREM1 (gremlin 1, DAN family BMP antagonist)
- SMAD3 (SMAD family member 3)
- SMAD2 (SMAD family member 2)
- MAPK8 (mitogen-activated protein kinase 8)
- BMPR1A (bone morphogenetic protein receptor type 1A)
- BMPR2 (bone morphogenetic protein receptor type 2)
- LOXL2 (lysyl oxidase like 2)
- MAPK14 (mitogen-activated protein kinase 14)
- LOX (lysyl oxidase)
- TGFB1 (transforming growth factor beta 1)
- SMAD4 (SMAD family member 4)
- LOXL4 (lysyl oxidase like 4)
- LOXL1 (lysyl oxidase like 1)
- TGFBR2 (transforming growth factor beta receptor 2)
- TGFBR1 (transforming growth factor beta receptor 1)

Gene set: Canonical and non canonical TGF B signaling
Link: https://www.wikipathways.org/pathways/WP3874.html
